Organism: Homo sapiens
Source: miEAA, miRTarBase mature

microRNAs (3):
hsa-miR-4311, hsa-miR-4668-5p, hsa-miR-4644

microRNA set: DCLK2
